microRNA set: GO0001669 acrosomal vesicle
Species: Rattus norvegicus
Database: miEAA, miRWalk GO mature

microRNAs (4):
rno-miR-124-3p, rno-miR-290, rno-miR-29b-3p, rno-miR-34a-5p
